Organism: Sus scrofa
Source: Gene Ontology annotations
Aspect: molecular function
Further genes annotated only to more specific terms: 834
Evidence codes: IBA biological aspect of ancestor; IEA electronic annotation; ISS sequence or structural similarity

Genes annotated directly (9):
- SLC51A (solute carrier family 51 member A): enables, IBA; IEA
- SLC22A7 (solute carrier family 22 member 7): enables, IEA; ISS; IBA
- SLC22A8 (solute carrier family 22 member 8): enables, IEA; ISS; IBA
- SLC47A2 (solute carrier family 47 member 2): enables, IBA; IEA
- SLC22A2 (solute carrier family 22 member 2): enables, IEA; IBA; ISS
- CNNM3 (cyclin and CBS domain divalent metal cation transport mediator 3): enables, IBA; IEA
- SLC22A1 (solute carrier family 22 member 1): enables, IEA; IBA; ISS
- AQP1 (aquaporin 1): enables, IEA; ISS
- SLC22A6 (solute carrier family 22 member 6): enables, IEA; ISS

Genes annotated directly: enables, IEA (157):
ABCC11, SLCO3A1, SLC7A7, SLC5A8, LOC100525318, SLC44A4, SLC17A9, SLC67A1, SLC5A6, SLC2A5, LOC100523732, SLCO2A1, SLC7A5, SLC16A7, SLC2A10, SLC5A1, CNNM2, SLC22A5, SLC2A12, SLC15A2, SLC5A12, SLC12A4, ABCB9, SLC2A11, SLC2A6,
SLC12A3, SLC7A2, MFSD1, A0A8W4FI97, SLC5A3, SLC7A9, SLC13A5, SV2B, CNNM1, SV2A, SLC2A3, ABCC3, SLC12A6, SLC18A1, SLC43A3, SLC15A4, SLC5A10, SLC18A2, SLC18A3, LOC100522735, SLCO2B1, ANKH, SLC37A1, SLC23A1, SLC15A3,
SLC16A11, SLC7A14, SV2C, SLC7A11, SLCO1B2, SLC45A4, SLC35F1, LOC100156854, SLC17A6, LOC100626505, SLC16A9, SLC16A13, SLC43A1, SLC41A1, SLC2A7, LOC100524147, ABCC2, SLC12A5, SLC23A3, LOC100523440, SLC7A13, SLC7A4, SLC35F2, SLC17A5, SLCO1A2,
LOC100524499, LOC100523792, SLC37A3, SLC17A3, FLVCR1, SLC12A7, SLC16A4, SLC41A3, SLC35F6, SLCO5A1, MMGT1, SLC2A2, SLC46A3, SLC18B1, SLC12A1, SLCO4A1, SLC12A9, SLC7A10, SLC16A6, SLC49A3, LOC100524318, ABCC1, SLC23A2, SLC7A8, SLC16A14,
SLC43A2, SLC16A2, SLC29A4, SLC15A1, SLC2A13, SLC16A1, LOC100156775, SLC25A16, LOC100523609, CNNM4, SLC17A8, LOC100626407, ABCC13, SLC46A2, TIMM23, SLC2A9, ABCC6, SLC22A4, LOC110255287, SLC2A8, SLC13A3, SLCO1C1, SLC17A1, SLC37A2, LOC100628233,
SLC44A1, SLC5A7, SLC13A1, SLC37A4, RALBP1, SLC7A1, LOC100523969, SLC41A2, SLCO4C1, SLC2A4, SLC16A8, SLC16A5, FLVCR2, SLC7A3, MFSD8, SLC5A5, SLC2A1, SLC49A4, SLC51B, SLC5A11, A0A8W4FIG0, SLC12A2, ABCC9, SLC45A1, SLC45A2,
SLC17A7, SLC5A2, LOC100626318, SLC16A3, SLC29A3, SLC13A2, GJA1

Genes annotated directly: enables, IBA (18):
LETM2, LOC102157639, SFXN1, SFXN2, SFXN3, SFXN4, SLC25A11, SLC25A27, SLC25A30, SLC25A43, SLC25A45, SLC25A47, SLC25A48, SLC35A4, SLC35A5, TMEM184A, TMEM184B, TMEM184C

Genes annotated directly: enables, IEA; IBA (40):
- A0A5G2RCB3
- LOC100513779
- LOC100514149 (solute carrier family 22 member 20)
- LOC100514700 (solute carrier family 22 member 10)
- LOC100737764
- LOC100737875 (solute carrier family 22 member 10-like)
- LOC102159834 (sodium/glucose cotransporter 1)
- LOC102164585
- LOC110255291
- SLC13A4 (solute carrier family 13 member 4)
- SLC15A5 (solute carrier family 15 member 5)
- SLC16A10 (solute carrier family 16 member 10)
- SLC16A12 (solute carrier family 16 member 12)
- SLC17A2 (solute carrier family 17 member 2)
- SLC17A4 (solute carrier family 17 member 4)
- SLC22A11 (solute carrier family 22 member 11)
- SLC22A12 (solute carrier family 22 member 12)
- SLC22A13 (solute carrier family 22 member 13)
- SLC22A14 (solute carrier family 22 member 14)
- SLC22A15 (solute carrier family 22 member 15)
- SLC22A16 (solute carrier family 22 member 16)
- SLC22A17 (solute carrier family 22 member 17)
- SLC22A23 (solute carrier family 22 member 23)
- SLC22A3 (solute carrier family 22 member 3)
- SLC33A2 (solute carrier family 33 member 2)
- SLC44A2 (solute carrier family 44 member 2)
- SLC44A3 (solute carrier family 44 member 3)
- SLC44A5 (solute carrier family 44 member 5)
- SLC46A1 (solute carrier family 46 member 1)
- SLC5A4 (solute carrier family 5 member 4)
- SLC5A9 (solute carrier family 5 member 9)
- SLC67A2 (solute carrier family 67 member 2)
- SLC71A1 (solute carrier family 71 member 1)
- SLC71A2 (solute carrier family 71 member 2)
- SLC75A1 (solute carrier family 75 member 1)
- SPNS1
- SPNS2
- SPNS3
- SVOP (SV2 related protein)
- SVOPL (SVOP like)

GO term: transmembrane transporter activity
Enables the transfer of a substance, usually a specific substance or a group of related substances, from one side of a membrane to the other.
Identifier: GO:0022857
Parent terms: is a transporter activity
Child terms with annotated genes: amine transmembrane transporter activity (7); neurotransmitter transmembrane transporter activity (14); water transmembrane transporter activity (12); monoatomic ion transmembrane transporter activity (678); molybdate ion transmembrane transporter activity (1); bicarbonate transmembrane transporter activity (30); carbohydrate transmembrane transporter activity (31); polyol transmembrane transporter activity (7); amino acid transmembrane transporter activity (102); polyamine transmembrane transporter activity (9); urea transmembrane transporter activity (3); nucleobase transmembrane transporter activity (4); choline transmembrane transporter activity (13); heme transmembrane transporter activity (8); efflux transmembrane transporter activity (14); organophosphate ester transmembrane transporter activity (47); quaternary ammonium group transmembrane transporter activity (12); alcohol transmembrane transporter activity (6); nucleobase-containing compound transmembrane transporter activity (52); oxidative phosphorylation uncoupler activity (4); toxin transmembrane transporter activity (6); passive transmembrane transporter activity (466); active transmembrane transporter activity (351); macromolecule transmembrane transporter activity (17); nitric oxide transmembrane transporter activity (1); carbon dioxide transmembrane transporter activity (4); oligopeptide transmembrane transporter activity (12); xenobiotic transmembrane transporter activity (32); carboxylic acid transmembrane transporter activity (158); modified amino acid transmembrane transporter activity (20); vitamin transmembrane transporter activity (29); lipid transmembrane transporter activity (40); acetate ester transmembrane transporter activity (4); azole transmembrane transporter activity (11); carbohydrate derivative transmembrane transporter activity (51); sulfur compound transmembrane transporter activity (56); salt transmembrane transporter activity (7); peptide transmembrane transporter activity (5); dimethylarginine transmembrane transporter activity (1)
